# reduced levels of reduced glutathione

Organism: Caenorhabditis elegans
Source: WormBase phenotype annotations

Animals exhibit a decrease in the cellular levels of reduced glutathione (GSH), compared to control. Reduced levels of GSH may be an indication of susceptibility to oxidative stress.

Genes whose perturbation gives this phenotype (6):
- sir-2.1 (NAD-dependent protein deacetylase sir-2.1): (RNAi) WBPaper00034717
- par-5 (14-3-3 domain-containing protein;14-3-3-like protein 1): (RNAi) WBPaper00034717
- M117.3 (14-3-3 domain-containing protein): (RNAi) WBPaper00034717
- daf-16 (Forkhead box protein O): (RNAi) WBPaper00034717
- frh-1 (Frataxin, mitochondrial): (RNAi) WBPaper00041842
- ftt-2 (14-3-3 domain-containing protein;14-3-3-like protein 2): (RNAi) WBPaper00034717

Identifier: WBPhenotype:0001900
Parent terms: is a glutathione levels variant
